Gene set: GOBP_DNA_REPAIR
Species: Homo sapiens
Database: MSigDB 2026.2.Hs, GO biological process
Description: DNA repair
Exact source: GO:0006281

Members (585):
ABL1, ABRAXAS1, ACTB, ACTL6A, ACTL6B, ACTR2, ACTR5, ACTR8, ADPRS, AGER, ALKBH1, ALKBH2, ALKBH3, ANKLE1, ANP32A, AP5S1, AP5Z1, APEX1, APEX2, APLF, APTX, ARID1A, ARID1B, ARID2, ASCC1,
ASCC2, ASCC3, ASF1A, ASTE1, ATM, ATP23, ATR, ATRIP, ATXN3, ATXN7, ATXN7L3, AUNIP, AXIN2, BABAM1, BABAM2, BACH1, BARD1, BCL7A, BCL7B, BCL7C, BIVM, BKGD, BLM, BRCA1, BRCA2,
BRCC3, BRD7, BRD8, BRD9, BRIP1, BRME1, BTG2, C14orf39, C1QBP, CBX8, CCDC117, CCNH, CDC45, CDC7, CDCA5, CDK1, CDK7, CDK9, CDKN2D, CEBPG, CENPS, CENPX, CETN2, CGAS, CHD1L,
CHD4, CHEK1, CHEK2, CHRNA4, CIB1, CNOT12, COMMD1, CREBBP, CSNK1E, CSNK2A1, CSNK2A2, CSNK2A3, CTBP1-DT, CUL4A, CUL4B, CYREN, DCLRE1A, DCLRE1B, DCLRE1C, DDB1, DDB2, DDX1, DDX11, DEK, DHX9,
DMAP1, DMC1, DNA2, DNTT, DOT1L, DPF1, DPF2, DPF3, DTX3L, DYRK1A, EEPD1, EGFR, EID3, ELOF1, EME1, EME2, ENY2, EP300, EP400, EPC1, EPC2, ERCC1, ERCC2, ERCC3, ERCC4,
ERCC5, ERCC6, ERCC6L, ERCC6L2, ERCC8, EXD2, EXO1, EXO5, EYA1, EYA2, EYA3, EYA4, FAAP100, FAAP20, FAAP24, FAM111A, FAM111B, FAM168A, FAN1, FANCA, FANCB, FANCC, FANCD2, FANCE, FANCF,
FANCG, FANCI, FANCL, FANCM, FBH1, FBXO6, FEN1, FGF10, FH, FIGNL1, FIRRM, FMN2, FMR1, FOXM1, FTO, FUS, GADD45A, GCNA, GEN1, GGN, GINS2, GINS4, GTF2H1, GTF2H2, GTF2H2C,
GTF2H2C_2, GTF2H3, GTF2H4, GTF2H5, H2AC25, H2AX, HDAC10, HDGFL2, HELB, HELLS, HELQ, HINFP, HLTF, HMCES, HMGA1, HMGA2, HMGB1, HMGB2, HPF1, HROB, HSF1, HSF2BP, HTATSF1, HUS1, HUS1B,
HUWE1, IFFO1, ING3, INIP, INO80, INO80C, INO80D, INTS3, KAT2A, KAT2B, KAT5, KAT7, KDM1A, KDM2A, KDM4D, KHDC3L, KIF22, KLHL15, KMT5A, KMT5B, KMT5C, LIG1, LIG3, LIG4, LMNA,
MACROH2A1, MAD2L2, MAGEF1, MARCHF6-DT, MBD4, MBTD1, MC1R, MCM2, MCM3, MCM4, MCM5, MCM6, MCM7, MCM8, MCM9, MCMDC2, MEAF6, MEIOB, MEIOC, MEN1, MGME1, MGMT, MIR221, MLH1, MLH3,
MMS22L, MNAT1, MORF4L1, MORF4L2, MPG, MPND, MRE11, MRGBP, MRNIP, MSH2, MSH3, MSH4, MSH5, MSH6, MTA1, MUS81, MUTYH, NABP1, NABP2, NBN, NEIL1, NEIL2, NEIL3, NEURL4, NFRKB,
NHEJ1, NIPBL, NME1, NME3, NOP53, NPAS2, NPM1, NSD2, NSMCE1, NSMCE2, NSMCE3, NSMCE4A, NTHL1, NUCKS1, NUDT1, NUDT16L1, OGG1, OOEP, OTUB1, OTUD4, PALB2, PARG, PARK7, PARP1, PARP2,
PARP3, PARP4, PARP9, PARPBP, PAXX, PBRM1, PCNA, PDS5B, PELI1, PHF10, PIAS4, PIF1, PLK1, PML, PMS1, PMS2, PMS2P1, PMS2P3, PMS2P5, PMS2P6, PNKP, POGZ, POLA1, POLB, POLD1,
POLD3, POLD4, POLE, POLE2, POLG, POLH, POLI, POLK, POLL, POLM, POLN, POLQ, POLR2I, POT1, PPP4C, PPP4R2, PPP4R3A, PPP4R3B, PPP4R3C, PPP5C, PRDM9, PRIMPOL, PRKCD, PRKCG, PRKDC,
PRMT1, PRMT6, PRPF19, PSMA1, PSMA2, PSMA3, PSMA4, PSMA5, PSMA6, PSMA7, PSMB1, PSMB2, PSMB3, PSMB4, PSMB5, PSMB6, PSMB7, PSMD14, PSME4, PWWP3A, RAD1, RAD17, RAD18, RAD21, RAD21L1,
RAD23A, RAD23B, RAD50, RAD51, RAD51AP1, RAD51B, RAD51C, RAD51D, RAD52, RAD54B, RAD54L, RAD9A, RAD9B, RADX, RBBP8, RBX1, REC8, RECQL, RECQL4, RECQL5, REV1, REV3L, REXO4, RFC1, RFC2,
RFC3, RFC4, RFC5, RFWD3, RHNO1, RIF1, RIOX1, RMI1, RMI2, RNASEH2A, RNASEH2B, RNASEH2C, RNF111, RNF126, RNF138, RNF168, RNF169, RNF4, RNF8, RPA1, RPA2, RPA3, RPA4, RPS3, RRM1,
RRM2, RRM2B, RTEL1, RUVBL1, RUVBL2, SAMHD1, SENP3, SET, SETD2, SETD7, SETMAR, SETX, SF3B3, SF3B5, SFPQ, SFR1, SGF29, SHLD1, SHLD2, SHLD3, SIRT1, SIRT6, SIRT7, SKP2, SLC30A9,
SLF1, SLF2, SLX1A, SLX1B, SLX4, SMARCA2, SMARCA4, SMARCA5, SMARCAD1, SMARCAL1, SMARCB1, SMARCC1, SMARCC2, SMARCD1, SMARCD2, SMARCD3, SMARCE1, SMC1A, SMC5, SMC6, SMCHD1, SMUG1, SPATA22, SPIDR, SPIRE1,
SPIRE2, SPO11, SPRTN, SUMO1, SUPT20H, SUPT3H, SUPT7L, SWI5, SWSAP1, SYCP1, TADA1, TADA2B, TADA3, TAF10, TAF12, TAF2, TAF4, TAF5, TAF5L, TAF6, TAF6L, TAF7, TAF9, TDG, TDP1,
TDP2, TENT4A, TERF2, TERF2IP, TEX15, TEX264, TFIP11, TFPT, TICRR, TIGAR, TIMELESS, TMEM161A, TNP1, TONSL, TOP2B, TOP3A, TOP3B, TOPBP1, TP53, TP53BP1, TP73, TRAIP, TREX1, TREX2, TRIM28,
TRIP13, TRRAP, TTF2, TWIST1, UBE2A, UBE2B, UBE2N, UBE2T, UBE2U, UBE2V1, UBE2V2, UBQLN4, UCHL3, UHRF1, UIMC1, UNG, UPF1, USP1, USP22, USP3, USP44, USP45, USP47, USP51, USP7,
USP9X, UVRAG, UVSSA, VCP, VCPIP1, VPS72, WAS, WDHD1, WDR48, WHR1, WRAP53, WRN, WRNIP1, XAB2, XNDC1N, XPA, XPC, XRCC1, XRCC2, XRCC3, XRCC4, XRCC5, XRCC6, YEATS4, YY1,
ZBTB1, ZBTB7A, ZCWPW1, ZFYVE26, ZGRF1, ZMYND8, ZNF365, ZNF668, ZRANB3, ZSWIM7
